Pseudarthrobacter phenanthrenivorans: curated Gene Ontology annotations
Source: UniProt-GOA
Evidence codes: ISS sequence or structural similarity

extracellular region (cellular component, GO:0005576)
- lip (Triacylglycerol lipase): located in, ISS
